# apical part of cell (GO:0045177)

Organism: Rattus norvegicus
Source: miEAA, GO Annotations indirect mature

microRNAs (14):
rno-miR-292-5p, rno-miR-133a-5p, rno-miR-30e-5p, rno-miR-93-5p, rno-miR-382-5p, rno-miR-652-3p, rno-miR-30b-5p, rno-miR-195-5p, rno-miR-200a-3p, rno-miR-130a-3p, rno-miR-34a-5p, rno-miR-30c-5p, rno-miR-290, rno-miR-30a-5p
